# activation of anaphase-promoting complex activity

Organism: Homo sapiens
Source: Harmonizome dataset GO Biological Process Annotations 2015
Set type: biological process

Any process that initiates the ubiquitin ligase activity of the anaphase-promoting complex. (Gene Ontology, GO_0051488)

Genes (7):
CDC14B, CDC20, FZR1, PLK1, PTEN, UBE2C, UBE2S

Link: http://amigo.geneontology.org/amigo/term/GO:0051488
